peptide antigen transport
Macaca mulatta, Gene Ontology annotations

The directed movement of a peptide antigen into, out of or within a cell, or between cells, by means of some agent such as a transporter or pore. The peptide antigen is typically, but not always, processed from an endogenous or exogenous protein.

Identifier: GO:0046968
Parent terms: is a peptide transport; part of antigen processing and presentation of peptide antigen
Aspect: biological process
Evidence codes: IEA electronic annotation

Genes annotated directly (1):
- MAMU-DOB (major histocompatibility complex, class II, DO beta): involved in, IEA
